Organism: Mus musculus
Source: Enrichr library MGI Mammalian Phenotype 2017
Set type: genes associated with a phenotype

Genes (79):
Snx13, Arid1a, Crkl, Comt, Lama5, Mlst8, Tex19.1, Cox7c, Fgg, Rictor, Prl4a1, Tle3, Itgb1, Rock2, Itgb8, Zfp568, Fzr1, Spint1, Atr, Hgf, Rtel1, Ncoa6, Fbxw8, Prdm1, Arnt,
Tfeb, Rspo3, Mpi, Socs3, Map2k1, Ago2, Ube2l3, Braf, Smad1, Hand1, Birc6, Ssr3, Pparg, Hsd17b2, Fgfr2, Epo, Mapk14, Epor, Stk11, Adm, Krt8, Tbp, Myc, Ccn1, Egfr,
Hmgcl, Erf, Egln1, Cited1, Pten, Itgav, Rad23b, Ss18, Notch2, Cdkn1c, Lpar3, Zfp36l1, Fubp1, Pkd1, Zwilch, Nf2, Akt1, Mecp2, Sucla2, Lifr, Wnt2, Rxra, Gjb3, Itga4, Raf1,
Myh9, Cdh1, Arid3a, Fosl1

Set: MP:0001711 abnormal placenta morphology
